Set: PMC8168470-Table 5.xlsx-Casp-4 GSDMD up-GSE116347CT26
Species: Homo sapiens
Database: Enrichr library Rummagene signatures
Study: PMC8168470, GSE116347
Set type: gene sets mined from supplementary tables of open-access papers
Resource: https://rummagene.com/

Labelled up (10):
ALDOC, CASP3, CCL22, FLNB, ICAM1, NDRG2, OPTN, PTMS, SRC, STAT1
